# tumor necrosis factor-mediated signaling pathway

Organism: Macaca mulatta
Source: Gene Ontology annotations
Aspect: biological process
Evidence codes: IBA biological aspect of ancestor; IEA electronic annotation; ISS sequence or structural similarity

The series of molecular signals initiated by tumor necrosis factor binding to its receptor on the surface of a cell, and ending with the regulation of a downstream cellular process, e.g. transcription.

Genes annotated directly (3):
- STAT1 (signal transducer and activator of transcription 1): involved in, IEA; ISS
- TNF (tumor necrosis factor): involved in, IEA; IBA
- TRAF2 (TNF receptor associated factor 2): involved in, IEA; IBA

Genes annotated directly: involved in, IEA (35):
- ACTN4 (actinin alpha 4)
- AIM2 (absent in melanoma 2)
- BIRC2 (baculoviral IAP repeat containing 2)
- BIRC3 (baculoviral IAP repeat containing 3)
- CARD14 (caspase recruitment domain family member 14)
- CD70 (CD70 molecule)
- DAB2IP (DAB2 interacting protein)
- EDA2R (ectodysplasin A2 receptor)
- FAS (Fas cell surface death receptor)
- FOXO3 (forkhead box O3)
- ILK (integrin linked kinase)
- NFKB1 (nuclear factor kappa B subunit 1)
- NFKBIA (NFKB inhibitor alpha)
- NR2C2 (nuclear receptor subfamily 2 group C member 2)
- PLVAP (plasmalemma vesicle associated protein)
- PTK2B (protein tyrosine kinase 2 beta)
- PYCARD (PYD and CARD domain containing)
- RELA (RELA proto-oncogene, NF-kB subunit)
- RRAGA (Ras related GTP binding A)
- ST18 (ST18 C2H2C-type zinc finger transcription factor)
- TIFA (TRAF interacting protein with forkhead associated domain)
- TNFRSF13C (TNF receptor superfamily member 13C)
- TNFRSF17 (TNF receptor superfamily member 17)
- TNFRSF18 (TNF receptor superfamily member 18)
- TNFRSF1A (TNF receptor superfamily member 1A)
- TNFRSF1B (TNF receptor superfamily member 1B)
- TNFRSF4 (TNF receptor superfamily member 4)
- TNFSF11 (TNF superfamily member 11)
- TNFSF13B (TNF superfamily member 13b)
- TP53 (tumor protein p53)
- TRADD (TNFRSF1A associated via death domain)
- TRAF3 (TNF receptor associated factor 3)
- TRAF3IP2 (TRAF3 interacting protein 2)
- TRAF5 (TNF receptor associated factor 5)
- TRAF6 (TNF receptor associated factor 6)

Genes annotated directly: involved in, IBA; IEA (7):
JAK2, CHUK, COMMD7, TNFSF18, TNFRSF11A, IKBKB, TXNDC17

Genes annotated directly: involved in, IBA (5):
- COMMD8 (COMM domain containing 8)
- A0A1D5Q862
- NSMAF (neutral sphingomyelinase activation associated factor)
- TRAF1 (TNF receptor associated factor 1)
- LOC712324

Identifier: GO:0033209
Synonyms: tumor necrosis factor-mediated signalling pathway
Parent terms: is a cytokine-mediated signaling pathway; part of cellular response to tumor necrosis factor
